# ZNF396 (zinc finger protein 396)

Organism: Homo sapiens
Source: ChEA3 tissue library, upper GI
Content: genes co-expressed with the factor in samples of this tissue

Co-expressed genes (300):
MIR1915HG, MORC1, NPM1P24, GOLGA2P9, SLC10A1, BAD, IGSF22, NLRP3, PSPN, HYAL4, POLR3GL, FOXO1, RP11-574F21.3, CATSPERD, ZNF662, SLC25A11, AC007229.3, ATP5PF, MTRNR2L7, PTPRN2, PADI4, RPS17P5, RP11-172F4.2, RPL7P32, SRRM4,
ZKSCAN2, PNLIPRP2, CCDC159, TNFRSF19, NAALAD2, SFT2D3, TENT5A, CTC-512J14.5, CHIC2, KCNF1, LIN54, ACAD10, ITPRIPL1, BCRP2, CTC-550B14.1, ZNF713, HAP1, C6orf163, CLEC10A, RPL27, HBS1L, RP11-129H15.4, PNMA5, OR7E106P, RP11-232L2.1,
TIMM8A, RP11-122G18.9, ZNF8, SETP11, SUB1P1, RP5-836E8.1, ADGRD2, NPM1P51, P2RY11, RP11-2G17.1, AKAP11, CCL3L3, CEACAM4, RP11-744K17.8, RP11-401N16.2, TRH, NCF1C, STAC2, COA4, SRR, PROP1, TSACC, SLC39A11, RPL23AP7, RP11-298I3.5,
DHRS1, TMEM86A, DPM1, RP11-452D2.2, LY86, CT55, RP3-348I23.3, HNRNPA1P42, RP13-177J6.3, HSPD1P10, PLK4, FAM133CP, ANP32CP, RP11-465N4.2, NLRC4, RPS2P7, NIM1K, TMEM187, THOC2, RPS20P1, BSND, RPL23AP74, LSM3P4, SEC14L6, FRMD5,
VIRMA, PRXL2C, SELENOI, NMT2, OLIG1, KRT8P37, COA5, RPL27AP8, ANKRD46, MRPL17, ARF6, ARPIN, CCL3, CCL3L1, TSSK3, CTD-2311A18.1, SYTL3, SRM, C2orf92, THOC5, FRMD4A, KIAA2013, LILRB3, C11orf68, RPL13AP2,
KIF5C, CNNM1, OTUD1, RP11-395C3.1, CENATAC, NKAPP1, SKA2, EEF1DP7, FANCD2, RP11-112N19.2, DDX3P1, SIGLEC12, MTCO3P12, RABGEF1, ZNF12, ST8SIA5, RPS6P16, RPL36AL, RP11-100N21.1, UBXN11, INO80C, RPL31P11, ADAM3B, ZNF101, TNFSF4,
NACA4P, NACAP8, GINS4, RPL39P38, RP11-82O19.2, ZNF446, KLF2, HDX, CIMIP6, BANF2, TECRP1, H3C4, SSH3, IL18BP, GATC, TMEM214, AC010240.2, UBA52, FAM227A, GPR12, BNIPL, ZNF443, RP11-613M10.9, NDUFA7, STAU2,
CCL4, HIC1, RP11-215P8.1, MTRNR2L13, AP005901.1, HIKESHI, TXN2, RFX2, RP11-353H3.1, HLA-DPB1, AC008132.13, RPL36, RP11-173A6.2, RPL7P23, LRRC74B, MTLN, PYROXD1, MCIDAS, YME1L1, GCLC, PDCL3, SRGAP2D, CABLES1, TMEM25, MOCS2,
SMKR1, PHC1, PKIB, RP3-522P13.2, CTD-2207O23.10, TRAPPC2, USP16, GRSF1, GRPEL1, RNF214, SF3B5, MRPL33, CCDC149, ADAT1, IER5, ZNF571, CH17-8C20.5, RPL6P30, KCTD7, RP11-452N17.1, DECR1, RPL7P33, RPS15A, HCAR1, DNAI4,
ZFAND1, SLC9C2, TMEM78, TMEM167A, RPL30P12, IGFLR1, AC090602.2, PPP1R35, ANKRD37, MANSC1, ATP6V1C2, PDE4A, VAMP1, EFHB, NSRP1P1, EFL1P1, SYT13, IL18RAP, TRAPPC3, GABRR1, SKIC8, RNF149, RP11-561B11.1, RP11-333A23.1, AC010091.1,
PXMP4, PDE6A, ZFP14, HYPK, TMEM11, ACOT13, MEA1, CEP19, AKNA, IFT22, CDC42EP2, RPL36A, SLC25A31, DEMA1, HEXA, GPCPD1, RP11-215A21.2, MAP3K13, CEP41, PSMD7, FFAR4, FKBP3, KRT10-AS1, SFTPD, RRP1,
RPL23AP48, METTL3, MYCBPAP, GADD45B, SYT17, ARHGAP11B, CMBL, ING1, CENPBD2P, EVI2A, IK, RPL17P33, ZC3H8, ANKS4B, LYG1, SUPT7L, ABI2, PARK7, PPIAP14, RP11-109L13.1, PEX2, SLC35B2, E2F5, MSRA, RWDD3
